# increased fermentation

Organism: Schizosaccharomyces pombe
Source: PomBase single-locus phenotype annotations

A cellular process phenotype observed in the vegetative growth phase of the life cycle in which the occurrence of fermentation is increased.

Genes whose perturbation gives this phenotype (1):
- pyk1 (pyruvate kinase): pyk1-T343A (amino_acid_mutation, Not assayed or wild type, cell growth assay) PMID:32319721

Identifier: FYPO:0000433
Synonyms: increased fermentation during vegetative growth; increased fermentative metabolism
Parent terms: is a abnormal fermentation
